Organism: Rattus norvegicus
Source: Gene Ontology annotations
Aspect: biological process
Evidence codes: ISO sequence orthology

Genes annotated directly (3):
- Shh (sonic hedgehog signaling molecule): acts upstream of or within, ISO
- Fgfr2 (fibroblast growth factor receptor 2): acts upstream of or within, ISO
- Esr1 (estrogen receptor 1): acts upstream of or within, ISO

GO term: prostate epithelial cord elongation
The developmental growth process in which solid chords of prostate epithelium increase in length.
Identifier: GO:0060523
Parent terms: is a branch elongation of an epithelium; is a prostate gland morphogenetic growth; is a prostate gland epithelium morphogenesis; part of branching involved in prostate gland morphogenesis
